# phosphatidate cytidylyltransferase activity

Organism: Arabidopsis thaliana
Source: Gene Ontology annotations
Aspect: molecular function
Evidence codes: IBA biological aspect of ancestor; IDA direct assay; IEA electronic annotation; IGI genetic interaction; IMP mutant phenotype; ISS sequence or structural similarity

Catalysis of the reaction: CTP + phosphatidate = diphosphate + CDP-diacylglycerol.

Genes annotated directly (6):
- CDS2 (cytidinediphosphate diacylglycerol synthase 2): enables, IMP PMID:20442275; IDA PMID:23711240; IEA; IBA
- AT4G26770 (Phosphatidate cytidylyltransferase family protein): enables, IMP PMID:20442275; IEA; IBA
- CDS1 (CDP-diacylglycerol synthase 1): enables, IMP PMID:20442275; IDA PMID:23711240; IDA PMID:9085581; IEA; 2 more
- CDS5 (cytidinediphosphate diacylglycerol synthase 5): enables, IMP PMID:20442275; IEA; IBA
- AT3G47630 (translocator assembly/maintenance protein): enables, IGI with SGD:S000003278 PMID:36789486; IEA; IBA
- CDS4 (cytidinediphosphate diacylglycerol synthase 4): enables, IMP PMID:20442275; IEA; IBA

Identifier: GO:0004605
Synonyms: CDP-diacylglycerol synthase activity; CDP-diglyceride diphosphorylase activity; CDP-diglyceride pyrophosphorylase activity; CDP-diglyceride synthase activity
Parent terms: is a cytidylyltransferase activity
